Compound: CEPHARANTHINE
Species: Homo sapiens
Database: DGIdb

Targets (4):
- ATXN2 (ataxin 2): DTC
- EHMT2 (euchromatic histone lysine methyltransferase 2): DTC
- IDH1 (isocitrate dehydrogenase (NADP(+)) 1): DTC
- KDM4A (lysine demethylase 4A): DTC
